Set: Fastigial nucleus
Species: Mus musculus
Database: Enrichr library Allen Brain Atlas
Set type: genes expressed above or below the brain average in a brain structure
Resource: http://www.brain-map.org/

Up-regulated or higher (301):
Tcf15, Klk4, C2ORF40, Cbln3, Cdh3, Cldn2, Krt16, Or1l8, Rps6ka1, Pdzd7, Cdv3, Ccdc116, Dipk1c, Tysnd1, Folr1, Fastkd2, Vegfd, Chlsn, Ftmt, Yipf2, Efs, Pjvk, Eif4e2, Cdcp1, Trim72,
Sp1, Msx1, Irf6, Timp4, F5, Cyth3, Parp4, Mmp24, Als2, Fam107b, Ccr2, C8ORF82, Ltbp2, Snx4, Glb1l3, Phex, Guca2b, Prkg2, Ildr1, Ccr7, C16ORF78, B3gnt5, Tspan12, Prap1, Lipt2,
Lrrc26, Qrsl1, KIAA2026, Casp6, Alpk2, Ccl11, Ttc23l, Casq2, Nudt7, Fam161a, Ca12, Olfm4, Lpxn, Hdhd3, Slc24a5, Appl2, Pspn, Ly6g6c, Ttc21a, Fzd4, Fam117a, Slc4a5, Nrl, OR3A3, Plekhg2,
Gng13, Mavs, Sgcg, Tmem80, Dytn, Tceal7, Sec31b, Spata4, Rnf128, Itgb2, Kcna3, Tssk2, Arfip1, Ptprcap, Slc25a13, Odf1, Gdf10, Wnt3, Elovl7, F13a1, Etfb, Clic3, Zkscan14, Alpl, Cd63,
Epha2, Hsd11b2, Chd7, Lrp8, Flt1, S100a4, Guca1a, Cyp7a1, Zscan10, Mylpf, Col8a2, Slc25a15, Fmr1, Pikfyve, Dnhd1, Dsg3, Pbxip1, Cltrn, Usp50, Mto1, Il7r, Gli2, Lrat, C3ORF58, Pilrb1,
ZNF780B, Pcgf5, Taf5, Pbx1, Uaca, Fbxo24, Pank2, Vgll1, Cep295nl, Rcor2, Il16, CLCA4, Pard6a, Shkbp1, Cc2d1b, Dact1, Fgf20, Ptpn13, Zfp36l2, Cbln1, Chn2, Dbx1, Rnh1, Rlim, Asb7,
Lhx1, Aldh2, Esrrg, OR7A17, Pcdh9, Prdm16, Vwce, Tfcp2l1, Dydc1, PTPN20B, Or4k1, Ddx52, Slc1a6, Pax7, Miga1, Taar9, Patl1, Nup214, Pcolce, Pcdhgb2, Ugt2a2, Acaa2, En2, Corin, C1ORF177,
ERVFRD-1, Aph1b, Pla2r1, Hnf4g, Itgax, Btg1, Rnase11, Tmtc2, Ccdc34, Trpv4, Lrrc3c, Ckmt2, Esrrb, Hspg2, Hoxc9, Commd2, Mxra8, Serpina11, Rrm2, Zfp142, Rdh5, Mybpc3, Kirrel1, Cep68, Chtf18,
Foxf1, Neurog2, Cpxcr1, Arhgef37, Slc30a5, Slf1, Cdh15, Hbegf, Slc6a19, Kazald1, Wdpcp, Lmx1a, Pcdhb5, Prlr, Sil1, ZNF384, Igsf6, Slc16a9, Dnajc3, Arhgap5, Ccdc38, Ak4, Ace, Sucnr1, Mill2,
Kcnj1, Mapk1ip1l, Pgm5, C9ORF116, Neurod1, Sycp2, Pltp, S1pr3, Pik3c2g, Pcp2, Tmem237, Xkr9, Acadsb, Lcp2, Pcsk6, Exph5, Slc22a4, Crybg2, Pof1b, LOC100507656, Mettl15, G2e3, Or6s1, Ppm1n, Gpr3,
Tmem225, T, Angpt4, Sox11, Ube2r2, Ocel1, Kcna7, Cd9, Serpina9, Spag6, Osm, C1ORF115, Opa3, Tatdn3, Plxdc1, Ms4a8a, Cyth2, Sgms2, Agtr2, Lhfpl3, Zfp326, Col18a1, Cdkl1, Hey2, Mpeg1,
Spatc1, Rbp1, Ptpra, S100a1, Lats1, Gpr65, S100a9, Slc9a3, Dap, Stard9, Terf2, Pde5a, Stra6, Stk17b, Sostdc1, Adgra3, Lvrn, Nexn, Spg21, C16ORF54, Chst3, Qrich2, Rpl7l1, Gtpbp8, Stk36,
Selenbp1

Down-regulated or lower (300):
Abhd14b Adgrl2 Adgrl3 Ankrd46 Anks4b Ap2s1 Hap1 Arfip2 Arhgap19 Arhgap4 Arhgdia Arhgef1 Arpc1a Arr3 Bnc1 Aspdh Astn1 Asxl3 Atg4a Atp11b Atp8a1 Aurka AW554918 B3galnt1 B4galt3
Bcl2l2 Bdnf Begain Bnip2 Brd8 Brms1l C10ORF35 C10ORF54 C1ORF35 C21ORF59 C5ORF30 Cav3 Cbr1 Ccdc28a Cd163 Cd1d1 Cd5 Cd86 Cdc42ep2 Cdh13 Cdh23 Cdo1 Cep63 Cer1 Chrna2
Chst1 Ciao3 Cib2 Cmas Cnot10 Cntnap2 Col22a1 Coro1c Cox7a2 Cpne6 Crtac1 Csnk1e Cul2 Cwc15 Cyb5b Dcaf12l2 Dctn2 Dcxr Ddhd1 Ddx39b Dhcr7 Dhx30 Dlx6 Dpf1 Dusp26
Dync1li1 Ect2 Eddm3b Eef1b2 Eef1g Eif3c Eif3m Eif4ebp2 Eipr1 Enox1 Epcam Epm2aip1 Etnk1 Evl Exosc2 Exosc5 Exosc7 F10 F2rl2 Fbp2 Fbxo10 Fbxo45 Fermt1 Fis1 Fkbp6
Fmo1 Fndc3a Frat1 G3bp2 Gabarapl1 Gabrb1 Gabrb3 Galr1 Glod4 Gnb2 Gng2 Gnpat Gpr17 Gpr82 Gpr85 Gprasp1 Grin2b Grpr Gtf3c5 H2az1 Hbs1l Hdgf Hgfac Hnrnpd Hook2
Hs6st3 Hsd17b4 Hspb7 Htr1a Ifnar1 Ifrd2 Il10rb Il18bp Il34 Kcnb1 Kcnj2 Kcnt2 Kctd4 Kdm4b KIAA0895 KIAA1024L Kif2c Kifc1 Klhl5 Kras L1cam Lancl2 Lbx1 Lgals12 Lime1
Lipc Llgl2 Lmbr1 Lmbrd1 LOC728392 Lratd1 Lrrc25 Lrrc42 Lrrc45 Lsm6 Ly6h Lypd1 Gck Metap2 Mettl8 Mfap2 Mkln1 Mpo Mrps5 Muc15 Mybbp1a N4bp2l1 N4bp2l2 Ndn Necab2
Nedd8 Nfx1 Nme3 Nol3 Nop56 Npy1r Nucb2 Nudt16 Ogfod1 P2ry12 P3h3 Pacs1 Pak3 Pam Parvg Pcdh1 Pcdha7 Pcyox1 Pde1a Pdlim7 Pecr Pex12 Pfdn2 Pfkl Phf23
Phlda1 Pla2g15 Plpp2 Polr1g Polr3f Pou2f2 Ppp1r16a Pqbp1 Prkar2b Prnp Proc Prr12 Psmb5 Psmb8 Psme1 Ptpn5 Rab17 Rab27b Rasgrp2 Rbm14 Rcc1 Reep3 Rhbdd2 Ripply3 Rnf180
Rp9 Rpl5 Rpl6 Rpl8 Rps15 Rps19 Rps21 Rps23 Rps7 Rsph4a S100a10 S100pbp Sds Scn3b Scoc Sec63 Senp3 Senp7 Serpinb11 Sf3a1 Sfxn1 Sfxn2 Sh3gl3 Shisa9 Shmt1
Six3 Slc15a2 Slc8a1 Sltm Smc5 Smpd3 Smtn Smurf1 Snrnp70 Snrpa1 Snx11 Add1 Ssbp4 Ssh3 Stk32c Stmn1 Sugp2 Swi5 Syngr3 Tcaf1 Tmbim6 Tmem11 Tmem175 Tmem9 Tnfrsf21
Tra2b Trim63 Tro Trpm6 Tsc22d1 Tspan10 Tspyl1 Tub Tubg2 Ube2h Ube2t Uqcrc1 Usp11 Usp21 Utp15 Vps54 Vti1b Wdr1 Wdr47 Xpo1 Yipf4 Zbtb8b Zdbf2 ZNF334 ZNF483
